Organism: Mus musculus
Source: CellMarker 2.0
Tissue: Brain
Condition: Glioma

Marker genes (2):
- Cd44 (CD44 antigen): experiment (PMID 34399888)
- Prom1 (prominin 1): reported as CD133; review (PMID 32754274)

Cell type: Stem cell, Brain, Glioma
Cell Ontology: CL:0000034
Papers: Stem cell programs in cancer initiation, progression, and therapy resistance. Theranostics 2020 (PMID 32754274) | NF1 regulates mesenchymal glioblastoma plasticity and aggressiveness through the AP-1 transcription factor FOSL1. eLife 2021 (PMID 34399888)
